GO term: replication fork arrest
Species: Arabidopsis thaliana
Database: Gene Ontology annotations
Description: Any process that stops, prevents, or reduces the frequency, rate or extent of DNA replication by impeding the progress of the DNA replication fork. Replication fork arrest is one of the 'quality control' processes ensuring that DNA-dependent DNA replication occurs correctly. DNA replication fork arrest during DNA-dependent DNA replication is not known to occur outside of cases where a replication error needs to be prevented or corrected.
Identifier: GO:0043111
Synonyms: negative regulation of DNA replication at replication fork barrier; replication fork blocking; replication fork stalling
Parent terms: is a DNA-templated DNA replication maintenance of fidelity; is a negative regulation of DNA-templated DNA replication
Aspect: biological process
Evidence codes: IBA biological aspect of ancestor

Genes annotated directly (2):
- AT3G02820 (zinc knuckle (CCHC-type) family protein): involved in, IBA
- ATIM (timeless family protein): involved in, IBA
